Pongo abelii: curated Gene Ontology annotations (part 11 of 20)
Source: UniProt-GOA
Evidence codes: IC inferred by curator; IDA direct assay; ISS sequence or structural similarity; NAS non-traceable author statement; ND no data

Golgi apparatus (cellular component, GO:0005794)
- NAPEPLD: located in, ISS
- SLC35B2: located in, ISS
- ZFYVE1: located in, ISS
- LZTR1: located in, ISS
- RAP2A: located in, ISS
- TMEM30A (Cell cycle control protein 50A): located in, ISS
- ZDHHC5: located in, ISS
- NEDD4L: located in, ISS
- TM9SF4: located in, ISS
- ZDHHC13 (Palmitoyltransferase ZDHHC13): located in, ISS
- PRMT5: located in, ISS
- LTAP1: located in, ISS
- NCS1: located in, ISS
- TM9SF2 (Transmembrane 9 superfamily member 2): located in, ISS
- MOB4: located in, ISS
- PSEN1: located in, ISS
- RTN3: located in, ISS
- DKFZp459O1729: located in, ISS
- B4GAT1: located in, ISS
- DKFZp469B0824: located in, ISS
- RAB29: located in, ISS
- WLS: located in, ISS
- CERT1: located in, ISS
- CUL7: located in, ISS (part of cerebellar granule cell)
- RSAD2: located in, ISS
- WWOX: located in, ISS
- RABGAP1L (Rab GTPase-activating protein 1-like): located in, ISS
- SACM1L: located in, ISS
- PREPL: located in, ISS
- OPTN: located in, ISS
- ATG9A: located in, ISS
- ARF4: located in, ISS
- ATL1: located in, ISS
- ZDHHC9: located in, ISS
- PITPNB: located in, ISS
- DYM: located in, ISS
- MAPRE1: located in, ISS
- RAB6A: located in, ISS
- SLC35A4 (Probable UDP-sugar transporter protein SLC35A4): located in, ISS
- GBA1: located in, ISS
- ZDHHC21: located in, ISS
- TPP1: located in, ISS
- EXT1: is active in, ISS
- CPQ: located in, ISS
- ATP2C1: located in, ISS
- CALU (Calumenin): located in, ISS
- SGCE (Epsilon-sarcoglycan): located in, ISS
- DKFZp469O2418: located in, ISS
- UBA5: located in, ISS
- GRB2: located in, ISS
- ARL3: located in, ISS
- GABARAPL1 (Gamma-aminobutyric acid receptor-associated protein-like 1): located in, ISS
- MMGT1: located in, ISS
- PALS1: located in, ISS
- NIPAL1 (Magnesium transporter NIPA3): located in, ISS
- CLCN3 (H(+)/Cl(-) exchange transporter 3): located in, ISS
- AP1G1 (AP-1 complex subunit gamma-1): located in, ISS
- RAB8A: located in, ISS
- PARM1 (Prostate androgen-regulated mucin-like protein 1 homolog): located in, ISS
- RAB10: located in, ISS

Golgi cis cisterna membrane (cellular component, GO:1990674)
- ATL1: located in, ISS

Golgi cisterna membrane (cellular component, GO:0032580)
- ATP2C1: located in, ISS

Golgi lumen (cellular component, GO:0005796)
- RAB33B: located in, ISS

Golgi medial cisterna (cellular component, GO:0005797)
- YIPF1 (Protein YIPF1): located in, ISS

Golgi membrane (cellular component, GO:0000139)
- NAPEPLD: located in, ISS
- SLC35B2: located in, ISS
- ITM2B: located in, ISS
- RAB33B: located in, ISS
- SLC35B3 (Adenosine 3'-phospho 5'-phosphosulfate transporter 2): located in, ISS; is active in, ISS
- B3GALNT1 (UDP-GalNAc:beta-1,3-N-acetylgalactosaminyltransferase 1): located in, ISS
- MBTPS2: located in, ISS
- NMNAT2 (Nicotinamide/nicotinic acid mononucleotide adenylyltransferase 2): located in, ISS
- PSEN2: located in, ISS
- HS2ST1 (Heparan sulfate 2-O-sulfotransferase 1): located in, ISS
- ZDHHC13: located in, ISS
- Q5R9Q8: located in, ISS
- TRAPPC4: located in, ISS
- PLD3: located in, ISS
- SNAP29: located in, ISS
- PGAP4: located in, ISS
- CLSTN3: located in, ISS
- UXS1: is active in, ISS
- SLC35A5 (UDP-sugar transporter protein SLC35A5): located in, ISS; is active in, ISS
- SERINC3: located in, ISS
- CHST10 (Carbohydrate sulfotransferase 10): located in, ISS
- TAPBPL (Tapasin-related protein): located in, ISS
- CHP1: located in, ISS
- PSEN1: located in, ISS
- RTN3: located in, ISS
- B4GAT1: located in, ISS
- RAB14: located in, ISS
- RAB29: located in, ISS
- WLS: located in, ISS
- RAB2A: located in, ISS
- CLCN5 (H(+)/Cl(-) exchange transporter 5): located in, ISS
- POMGNT1: located in, ISS
- TMED10: located in, ISS
- ARFGAP2: is active in, ISS
- SACM1L: located in, ISS
- MGAT4A: located in, ISS
- ATG9A: located in, ISS
- MAPKAP1: located in, ISS
- ARF4: located in, ISS
- QSOX1 (Sulfhydryl oxidase 1): located in, ISS
- MOSPD1 (Motile sperm domain-containing protein 1): located in, ISS
- ATL1: located in, ISS
- ZDHHC9: located in, ISS
- PITPNB: located in, ISS
- TMCO1: located in, ISS
- COG4 (Conserved oligomeric Golgi complex subunit 4): located in, ISS
- RAB6A: located in, ISS
- SLC35A4: located in, ISS
- ZDHHC21: located in, ISS
- TMEM59: located in, ISS
- EXT1: located in, ISS
- ATP2C1: located in, ISS
- SCAMP5: located in, ISS
- ARFGAP3: is active in, ISS
- SLC39A13: located in, ISS
- MR1 (Major histocompatibility complex class I-related protein 1): located in, ISS
- SURF4: located in, ISS
- STX12: located in, ISS
- TMEM50B (Transmembrane protein 50B): located in, ISS
- RAB11A: located in, ISS
- SVIP (Small VCP/p97-interacting protein): located in, ISS
- PJA2: located in, ISS
- MMGT1: located in, ISS
- NIPAL1: located in, ISS
- SH3GLB1 (Endophilin-B1): located in, ISS
- STX6: located in, ISS
- SLC35D2: located in, ISS; is active in, ISS
- PLA2G4A: located in, ISS

Golgi trans cisterna (cellular component, GO:0000138)
- YIPF1: located in, ISS

Golgi-associated vesicle membrane (cellular component, GO:0030660)
- ITM2B: located in, ISS
- ZDHHC13: located in, ISS

HAUS complex (cellular component, GO:0070652)
- HAUS2: part of, ISS

HULC complex (cellular component, GO:0033503)
- RNF40: part of, ISS

INTAC complex (cellular component, GO:0160232)
- INTS3: part of, ISS
- INTS12: part of, ISS
- INTS11: part of, ISS

KICSTOR complex (cellular component, GO:0140007)
- ITFG2: part of, ISS

Lsm2-8 complex (cellular component, GO:0120115)
- LSM8: part of, ISS
- LSM5: part of, ISS

MCM complex (cellular component, GO:0042555)
- MCM3: part of, ISS

MIS12/MIND type complex (cellular component, GO:0000444)
- MIS12: part of, ISS

MKS complex (cellular component, GO:0036038)
- TMEM231: part of, ISS

MLL1 complex (cellular component, GO:0071339)
- RNF2: part of, ISS
- TAF7 (Transcription initiation factor TFIID subunit 7): part of, ISS
- TEX10 (Testis-expressed protein 10): part of, ISS

MMXD complex (cellular component, GO:0071817)
- SLC25A5: part of, ISS

MSL complex (cellular component, GO:0072487)
- MSL3: part of, ISS

Mre11 complex (cellular component, GO:0030870)
- NBN: part of, ISS

NLRP3 inflammasome complex (cellular component, GO:0072559)
- CARD8 (Caspase recruitment domain-containing protein 8): part of, ISS

NatC complex (cellular component, GO:0031417)
- NAA35: part of, ISS

Nem1-Spo7 phosphatase complex (cellular component, GO:0071595)
- CNEP1R1: part of, ISS

NuA4 histone acetyltransferase complex (cellular component, GO:0035267)
- KAT5: part of, ISS
- ING3 (Inhibitor of growth protein 3): part of, ISS
- MORF4L1: part of, ISS

NuRD complex (cellular component, GO:0016581)
- RBBP4: part of, ISS
- HDAC1: part of, ISS
- RBBP7: part of, ISS

P-body (cellular component, GO:0000932)
- NBDY: located in, ISS
- DDX6: located in, ISS
- LSM14A: located in, ISS
- PUM1: located in, ISS
- TRIM5: located in, ISS
- CNOT9: located in, ISS
- PSMC2: located in, ISS
- PATL1: located in, ISS
- YTHDF3: located in, ISS
- IGF2BP2: located in, ISS

PML body (cellular component, GO:0016605)
- KLHL20: located in, ISS
- SUMO1: located in, ISS
- RPA2: located in, ISS
- CHFR: located in, ISS
- SENP2: colocalizes with, ISS
- TRIM16: located in, ISS

PRC1 complex (cellular component, GO:0035102)
- RNF2: part of, ISS

PTW/PP1 phosphatase complex (cellular component, GO:0072357)
- PPP1CB: part of, ISS
- TOX4: part of, ISS

PcG protein complex (cellular component, GO:0031519)
- RNF2: part of, ISS
- BMI1: part of, ISS

PeBoW complex (cellular component, GO:0070545)
- WDR12: part of, ISS

Prp19 complex (cellular component, GO:0000974)
- BCAS2: part of, ISS
- HSPA8: part of, ISS

RISC complex (cellular component, GO:0016442)
- DHX9: part of, ISS

RISC-loading complex (cellular component, GO:0070578)
- DHX9: part of, ISS

RNA N6-methyladenosine methyltransferase complex (cellular component, GO:0036396)
- METTL14: part of, ISS

RNA polymerase II, core complex (cellular component, GO:0005665)
- POLR2E: part of, ISS
- POLR2F: part of, ISS

Rab-protein geranylgeranyltransferase complex (cellular component, GO:0005968)
- RABGGTA: part of, ISS

Ragulator complex (cellular component, GO:0071986)
- LAMTOR1: part of, ISS
- LAMTOR4: part of, ISS
- LAMTOR3: part of, ISS

SCF ubiquitin ligase complex (cellular component, GO:0019005)
- SKP1: part of, ISS
- FBXL5: part of, ISS
- CUL1: part of, ISS
- FBXL2: part of, ISS

SMN complex (cellular component, GO:0032797)
- FMR1: colocalizes with, ISS
- SMN1: part of, ISS

SMN-Sm protein complex (cellular component, GO:0034719)
- SMN1: part of, ISS

SNARE complex (cellular component, GO:0031201)
- VAMP7: part of, ISS PMID:15133481
- SNAP29: part of, ISS
- SNAP25: part of, ISS
- STX1A: part of, ISS
- VAMP8: part of, ISS
- STX12: part of, ISS

SOSS complex (cellular component, GO:0070876)
- INTS3: part of, ISS

SUMO activating enzyme complex (cellular component, GO:0031510)
- SAE1: part of, ISS

Schmidt-Lanterman incisure (cellular component, GO:0043220)
- SIRT2: located in, ISS

Sin3-type complex (cellular component, GO:0070822)
- SINHCAF: part of, ISS
- MORF4L1: part of, ISS

Smc5-Smc6 complex (cellular component, GO:0030915)
- NSMCE1: part of, ISS

Swr1 complex (cellular component, GO:0000812)
- KAT5: part of, ISS
- ING3: part of, ISS

TIM22 mitochondrial import inner membrane insertion complex (cellular component, GO:0042721)
- AGK: part of, ISS
- TIMM10B (Mitochondrial import inner membrane translocase subunit Tim10 B): part of, ISS

TIM23 mitochondrial import inner membrane translocase complex (cellular component, GO:0005744)
- TIMM21: part of, ISS
- TIMM50: part of, ISS

TORC2 complex (cellular component, GO:0031932)
- SESN2: colocalizes with, ISS
- MAPKAP1: part of, ISS

TRAPP complex (cellular component, GO:0030008)
- TRAPPC4: part of, ISS

U2-type catalytic step 1 spliceosome (cellular component, GO:0071006)
- CWC22: part of, ISS

U2-type catalytic step 2 spliceosome (cellular component, GO:0071007)
- SNW1: part of, ISS
- CWC22: part of, ISS
- BCAS2: part of, ISS
- PPIE: part of, ISS
- CWC15: part of, ISS
- EFTUD2: part of, ISS

U2-type post-mRNA release spliceosomal complex (cellular component, GO:0071008)
- TFIP11: part of, ISS

U2-type precatalytic spliceosome (cellular component, GO:0071005)
- LSM8: part of, ISS
- CWC22: part of, ISS
- IK: part of, ISS
- CWC27 (Spliceosome-associated protein CWC27 homolog): part of, ISS
- PRPF6: part of, ISS
- EFTUD2: part of, ISS
- PRPF38A: part of, ISS
- LSM5: part of, ISS
- SF3B3: part of, ISS

U2-type prespliceosome (cellular component, GO:0071004)
- DDX42: part of, ISS

U2-type spliceosomal complex (cellular component, GO:0005684)
- DDX46: part of, ISS
- HTATSF1: part of, ISS
- SF3B3: part of, ISS

U4/U6 snRNP (cellular component, GO:0071001)
- SART3: colocalizes with, ISS
- PRPF4 (U4/U6 small nuclear ribonucleoprotein Prp4): part of, ISS

U4/U6 x U5 tri-snRNP complex (cellular component, GO:0046540)
- LSM8: part of, ISS
- PRPF3: part of, ISS
- LSM5: part of, ISS
- USP39: part of, ISS

U6atac snRNP (cellular component, GO:0005691)
- SART3: colocalizes with, ISS

UBC13-MMS2 complex (cellular component, GO:0031372)
- UBE2V1: part of, ISS
- UBE2N: part of, ISS

WASH complex (cellular component, GO:0071203)
- WASHC5 (WASH complex subunit 5): part of, ISS
- CAPZB (F-actin-capping protein subunit beta): part of, ISS
- CAPZA1: part of, ISS
- Washc2: part of, ISS

Z disc (cellular component, GO:0030018)
- DNAJB6 (DnaJ homolog subfamily B member 6): located in, ISS
- DKFZp469M0716: located in, ISS
- DNAJB4 (DnaJ homolog subfamily B member 4): located in, ISS

acrosomal membrane (cellular component, GO:0002080)
- HYAL3: located in, ISS

acrosomal vesicle (cellular component, GO:0001669)
- CXADR: located in, ISS
- HYAL3: located in, ISS

actin cytoskeleton (cellular component, GO:0015629)
- IQGAP1 (Ras GTPase-activating-like protein IQGAP1): colocalizes with, ISS (part of neuron)
- ACTB (Actin, cytoplasmic 1): located in, ISS
- MSRB1: colocalizes with, ISS
- DHX9: located in, ISS

actin filament (cellular component, GO:0005884)
- MISP: located in, ISS
- AIF1L (Allograft inflammatory factor 1-like): colocalizes with, ISS
- DMTN: located in, ISS

adherens junction (cellular component, GO:0005912)
- CXADR: located in, ISS
- CDH1: located in, ISS
- CDH2: located in, ISS
- CTNNA2: located in, ISS
- PALS1: located in, ISS

aggresome (cellular component, GO:0016235)
- PSEN1: located in, ISS
- UBQLN1: located in, ISS

aminoacyl-tRNA synthetase multienzyme complex (cellular component, GO:0017101)
- DARS1 (Aspartate--tRNA ligase, cytoplasmic): part of, ISS
- RARS1: part of, ISS

anaphase-promoting complex (cellular component, GO:0005680)
- ANAPC16: part of, ISS
- ANAPC5: part of, ISS
- ANAPC11: part of, ISS
- ANAPC4: part of, ISS
- ANAPC13: part of, ISS
- CDC26: part of, ISS

anchoring junction (cellular component, GO:0070161)
- ACTN4: located in, ISS
- CLIC4 (Chloride intracellular channel protein 4): located in, ISS
- RAP1B: located in, ISS
- CDH2: located in, ISS

ankyrin-1 complex (cellular component, GO:0170014)
- AQP1: part of, ISS

apical junction complex (cellular component, GO:0043296)
- RHOA: located in, ISS

apical part of cell (cellular component, GO:0045177)
- AQP1: located in, ISS

apical plasma membrane (cellular component, GO:0016324)
- ATP1B1 (Sodium/potassium-transporting ATPase subunit beta-1): located in, ISS
- SLC31A1: located in, ISS
- KCNE1: located in, ISS
- TMEM30A: located in, ISS
- SLC2A9: located in, ISS
- ATP6V0D2 (V-type proton ATPase subunit d 2): located in, ISS
- DKFZp469O1635: located in, ISS
- UMOD: located in, ISS
- SLC47A1: located in, ISS
- AKR1A1: located in, ISS; part of, ISS
- SLC26A7: located in, ISS
- ACE2 (Angiotensin-converting enzyme 2): located in, ISS
- RHCG: located in, ISS
- SLC6A19 (Sodium-dependent neutral amino acid transporter B(0)AT1): located in, ISS
- SLC39A14: located in, ISS
- RAB18: located in, ISS
- SLC2A5: located in, ISS
- SLC9B2: located in, ISS
- SEPTIN7: colocalizes with, ISS
- CFTR: located in, ISS
- SLC22A7: located in, ISS
- AQP1: located in, ISS
- SLC39A6: located in, ISS
- ANXA1: located in, ISS
- SLC4A2: located in, ISS
- SLC47A2: located in, ISS
- TMEM174: located in, ISS
- DKFZp469M2229: located in, ISS
- FZD6 (Frizzled-6): located in, ISS
- CTSB (Cathepsin B): located in, ISS
- KCNK1: located in, ISS
- CYBRD1: located in, ISS
- ATP6V1B2 (V-type proton ATPase subunit B, brain isoform): located in, ISS
- SLC22A2: located in, ISS
- PALS1: located in, ISS
- ENPP3: located in, ISS
- SLC34A2: located in, ISS

apicolateral plasma membrane (cellular component, GO:0016327)
- CXADR: located in, ISS

apolipoprotein B mRNA editing enzyme complex (cellular component, GO:0030895)
- A1CF: part of, ISS

aryl hydrocarbon receptor complex (cellular component, GO:0034751)
- HSP90AB1: part of, ISS

autolysosome (cellular component, GO:0044754)
- FTL (Ferritin light chain): located in, ISS

autophagosome (cellular component, GO:0005776)
- CALCOCO2: located in, ISS
- SQSTM1: located in, ISS
- SNAP29: located in, ISS
- UBQLN1: located in, ISS

autophagosome membrane (cellular component, GO:0000421)
- VMP1: located in, ISS
- TECPR1: located in, ISS
- ATG16L1: is active in, ISS

axon (cellular component, GO:0030424)
- FGF13: located in, ISS
- GARS1: located in, ISS
- SHTN1: located in, ISS
- SEPTIN4: located in, ISS
- ZFYVE27: located in, ISS
- CPNE6 (Copine-6): located in, ISS
- RUFY3: located in, ISS
- SLC38A7: located in, ISS
- MME: located in, ISS
- FMR1: located in, ISS
- CDH2: located in, ISS
- CTNNA2: located in, ISS

axon terminus (cellular component, GO:0043679)
- Pacsin1: located in, ISS
- FLRT3: located in, ISS
- PRRT2: located in, ISS
- FMR1: located in, ISS

axonal growth cone (cellular component, GO:0044295)
- GPM6A: located in, ISS
- SHTN1: located in, ISS
- FLRT3: located in, ISS

axonemal microtubule (cellular component, GO:0005879)
- ARL6: located in, ISS

axoneme (cellular component, GO:0005930)
- CCDC181: located in, ISS
- CFAP251: located in, ISS
- ARL6: located in, ISS
- SEPTIN7: located in, ISS
- PIK3R4: located in, ISS
- CCDC66: located in, ISS
- ATG16L1: located in, ISS

azurophil granule (cellular component, GO:0042582)
- DKFZp469D0239: located in, ISS

basal plasma membrane (cellular component, GO:0009925)
- SLC22A7: located in, ISS
- AQP1: located in, ISS
- SLC22A2: located in, ISS

basement membrane (cellular component, GO:0005604)
- LOXL2: located in, ISS

basolateral plasma membrane (cellular component, GO:0016323)
- SLC31A1: located in, ISS
- ATP1A1: located in, ISS
- SLC22A6: located in, ISS
- SLC2A9: located in, ISS
- UMOD: located in, ISS
- SLC26A7: located in, ISS
- RHCG: located in, ISS
- SLC39A14: located in, ISS
- SLC41A1 (Solute carrier family 41 member 1): located in, ISS
- SLC9B2: located in, ISS
- SLC22A7: located in, ISS
- DKFZp469M0716: located in, ISS
- AQP1: located in, ISS
- ANXA1: located in, ISS
- SLC4A2: located in, ISS
- SLC43A2: located in, ISS
- SLC7A8: located in, ISS
- SLC22A2: located in, ISS
- DKFZp469H092 (Barttin CLCNK type accessory subunit beta): located in, ISS

bicellular tight junction (cellular component, GO:0005923)
- DKFZp469G0520: located in, ISS

blood microparticle (cellular component, GO:0072562)
- TGFB1: located in, ISS

box C/D methylation guide snoRNP complex (cellular component, GO:0031428)
- NOP56: part of, ISS

brush border (cellular component, GO:0005903)
- AQP1: located in, ISS
- MME: located in, ISS

brush border membrane (cellular component, GO:0031526)
- AQP1: located in, ISS
- CYBRD1: located in, ISS
- PDZK1: located in, ISS

calcium- and calmodulin-dependent protein kinase complex (cellular component, GO:0005954)
- CAMK2A: part of, ISS

canonical inflammasome complex (cellular component, GO:0061702)
- CARD8: part of, ISS

catalytic complex (cellular component, GO:1902494)
- EXT1: is active in, ISS

caveola (cellular component, GO:0005901)
- CAV1: located in, ISS
- CAV2: located in, ISS PMID:15703204

cell body (cellular component, GO:0044297)
- STEEP1: located in, ISS
- ACTA1: located in, ISS (part of mesenchymal stem cell)
- CXADR: located in, ISS
- ACTC1: located in, ISS (part of mesenchymal stem cell)
- DKFZp469E0314: located in, ISS (part of mesenchymal stem cell)

cell cortex (cellular component, GO:0005938)
- EPS8: located in, ISS
- GNAI1: located in, ISS
- MKLN1: located in, ISS
- C2CD5: located in, ISS
- SEPTIN2: colocalizes with, ISS
- RHOA: located in, ISS

cell junction (cellular component, GO:0030054)
- CDH1: located in, ISS
- FERMT1: located in, ISS
- CDH2: located in, ISS
- CPNE3: located in, ISS

cell leading edge (cellular component, GO:0031252)
- SHTN1: located in, ISS
- PABPC1: located in, ISS

cell periphery (cellular component, GO:0071944)
- ITGB1BP1: located in, ISS
- NME2: located in, ISS

cell projection (cellular component, GO:0042995)
- FMR1: located in, ISS

cell projection membrane (cellular component, GO:0031253)
- DMTN: located in, ISS

cell surface (cellular component, GO:0009986)
- AOC3: located in, ISS
- C1R: located in, ISS
- LRRC32: located in, ISS
- ACE2: located in, ISS
- FZD6: located in, ISS
- DKFZp469A0126: located in, ISS
- PHB2: located in, ISS
- CDH2: located in, ISS
- ITGB1: located in, ISS
- HPN: located in, ISS
- AAMP: located in, ISS
- ATP5IF1: located in, ISS
- TGFB1: located in, ISS

cell-cell contact zone (cellular component, GO:0044291)
- PKP4: colocalizes with, ISS
- FLCN: colocalizes with, ISS

cell-cell junction (cellular component, GO:0005911)
- PKP4: located in, ISS
- CDH1: located in, ISS
- RAP1B: located in, ISS
- CDH2: located in, ISS
- HPN: located in, ISS (part of spiral ganglion neuron)

cellular_component (cellular component, GO:0005575)
- DKFZp469D1917: is active in, ND
- DKFZp469N204 (C2H2-type domain-containing protein): is active in, ND
- FLYWCH2: is active in, ND

cellularization cleavage furrow (cellular component, GO:0110070)
- KLHDC8B: located in, ISS

centriolar satellite (cellular component, GO:0034451)
- CCDC66: located in, ISS
- TBC1D31: located in, ISS

centriole (cellular component, GO:0005814)
- PLK2: located in, ISS
- SPICE1: located in, ISS
- SAXO6: located in, ISS
- CEP63: located in, ISS
- POC1B: located in, ISS
- KIF3A: located in, ISS
- ARMC9: located in, ISS
- ATXN10: located in, ISS
- BIRC5: located in, ISS
- SIRT2: located in, ISS
- PLK4: located in, ISS
- CEP76: located in, ISS

centrosome (cellular component, GO:0005813)
- CEP68: located in, ISS
- PLK2: located in, ISS
- ODF2 (Outer dense fiber protein 2): located in, ISS
- NFS1: located in, ISS
- ATP6V0D1: colocalizes with, ISS
- SAXO6: located in, ISS
- ILK: located in, ISS
- CEP63: located in, ISS
- MAP7D2: located in, ISS
- HSPA1: located in, ISS
- USP20: located in, ISS
- CUL7: located in, ISS
- RTRAF: located in, ISS
- GNAI1: located in, ISS
- CDK5RAP3: located in, ISS
- TCHP: located in, ISS
- CCDC66: located in, ISS
- CDK1: located in, ISS
- SIRT2: located in, ISS
- RRP7A: located in, ISS
- YPEL5: colocalizes with, ISS
- CYLD: located in, ISS
- HAUS2: located in, ISS
- USP33: located in, ISS
- RAB11A: located in, ISS
- ARL3: located in, ISS
- PLK4: located in, ISS
- ATP6V1D: colocalizes with, ISS
- RAB8A: located in, ISS
- TBC1D31: located in, ISS

chaperonin-containing T-complex (cellular component, GO:0005832)
- CCT4 (T-complex protein 1 subunit delta): part of, ISS
- CCT3 (T-complex protein 1 subunit gamma): part of, ISS
- CCT5 (T-complex protein 1 subunit epsilon): part of, ISS
- CCT8 (T-complex protein 1 subunit theta): part of, ISS
- CCT6 (T-complex protein 1 subunit zeta): part of, ISS
- CCT7 (T-complex protein 1 subunit eta): part of, ISS

chromaffin granule membrane (cellular component, GO:0042584)
- CYB561: located in, ISS

chromatin (cellular component, GO:0000785)
- HNRNPK: located in, ISS
- ILK: located in, ISS
- PRDM10: is active in, ISS
- CCAR2: located in, ISS
- DDX23: located in, ISS
- OBI1: located in, ISS
- CBX3: located in, ISS
- SMC3: located in, ISS
- BANF1: located in, ISS
- SRPK1: located in, ISS
- LOXL2: located in, ISS
- SLF2: located in, ISS

chromatoid body (cellular component, GO:0033391)
- BMAL1: located in, ISS
- CLOCK: located in, ISS

chromocenter (cellular component, GO:0010369)
- FMR1: located in, ISS

chromosome (cellular component, GO:0005694)
- ASB7: located in, ISS
- NAP1L1: located in, ISS
- RNF2: located in, ISS
- TARDBP: located in, ISS
- NBN: located in, ISS
- MCM3: located in, ISS
- SHLD2 (Shieldin complex subunit 2): located in, ISS
- SRBD1 (S1 RNA-binding domain-containing protein 1): located in, ISS
- GTF2B: located in, ISS
- ZNF512: located in, ISS
- HDAC3: located in, ISS
- NONO: located in, ISS
- CCDC86: located in, ISS
- IK: located in, ISS
- GLYR1 (Cytokine-like nuclear factor N-PAC): located in, ISS
- HMCES: located in, ISS
- HTATSF1: located in, ISS
- NR3C1: located in, ISS
- H1-0 (Histone H1.0): located in, ISS
- SEPHS1: located in, ISS
- NSFL1C (NSFL1 cofactor p47): located in, ISS
- DDX23: located in, ISS
- RTF2: located in, ISS
- OBI1: located in, ISS
- RAD17: located in, ISS
- BIRC5: located in, ISS
- POLR1B: located in, ISS
- RNF212B: located in, ISS
- KAT5: located in, ISS
- SUV39H1: located in, ISS
- SMC3: located in, ISS
- GINS3: located in, ISS
- SIRT2: located in, ISS
- FMR1: located in, ISS
- BANF1: located in, ISS
- BRD7: located in, ISS
- IL33: located in, ISS
- STK38: located in, ISS
- SRPK1: located in, ISS
- TOX4: located in, ISS
- LOXL2: located in, ISS

chromosome passenger complex (cellular component, GO:0032133)
- BIRC5: part of, ISS
- CDCA8 (Borealin): part of, ISS

chromosome, centromeric region (cellular component, GO:0000775)
- BIRC5: located in, ISS

chromosome, telomeric region (cellular component, GO:0000781)
- NBN: is active in, ISS
- ZBTB48: located in, ISS
- RNF8: located in, ISS
- RPA2: colocalizes with, ISS

ciliary basal body (cellular component, GO:0036064)
- RAB28 (Ras-related protein Rab-28): located in, ISS
- POC1B: located in, ISS
- ARMC9: located in, ISS
- ATXN10: located in, ISS
- CCDC66: located in, ISS
- CYLD: located in, ISS
- MLF1: located in, ISS
- RAB8A: located in, ISS
- TBC1D31: located in, ISS

ciliary membrane (cellular component, GO:0060170)
- TMEM231: located in, ISS
- SEPTIN2: located in, ISS

ciliary pocket membrane (cellular component, GO:0020018)
- SNAP29: located in, ISS
- EHD1: located in, ISS

ciliary rootlet (cellular component, GO:0035253)
- RAB28: located in, ISS

ciliary tip (cellular component, GO:0097542)
- ULK4: is active in, ISS
- ARMC9: located in, ISS
- CYLD: located in, ISS
- STK36: is active in, ISS

ciliary transition zone (cellular component, GO:0035869)
- MACIR: located in, ISS
- TMEM231: located in, ISS

cilium (cellular component, GO:0005929)
- UMOD: located in, ISS
- CCDC181: located in, ISS
- KIF3A: located in, ISS
- ARMC9: located in, ISS
- CCDC66: located in, ISS
- EHD1: located in, ISS
- RRP7A: located in, ISS
- MLF1: located in, ISS
- ARL3: located in, ISS
- ATP6V1D: colocalizes with, ISS
- RAB8A: located in, ISS; colocalizes with, ISS
- RAB10: located in, ISS

cis-Golgi network (cellular component, GO:0005801)
- GOLGA2 (Golgin subfamily A conserved domain-containing protein): located in, ISS
- ANGEL1 (RNA 2',3'-cyclic phosphatase ANGEL1): located in, ISS
- TMED5: located in, ISS

cis-Golgi network membrane (cellular component, GO:0033106)
- RAB18: located in, ISS
- ATP2C1: located in, ISS

clathrin-coated pit (cellular component, GO:0005905)
- FCHO2: located in, ISS

clathrin-coated vesicle (cellular component, GO:0030136)
- CLVS1: located in, ISS
- PIK3C2A: located in, ISS
- SGIP1: located in, ISS
- SNX3: located in, ISS

cleavage body (cellular component, GO:0071920)
- CSTF2: located in, ISS
- DDX1: located in, ISS

cleavage furrow (cellular component, GO:0032154)
- RHOC: located in, ISS
- RHOA: located in, ISS; colocalizes with, ISS
- RAB11A: located in, ISS
- PLK4: located in, ISS

complement component C1 complex (cellular component, GO:0005602)
- C1R: part of, ISS

condensed chromosome, centromeric region (cellular component, GO:0000779)
- CBX3: located in, ISS

cortical actin cytoskeleton (cellular component, GO:0030864)
- MISP: colocalizes with, ISS

cortical cytoskeleton (cellular component, GO:0030863)
- DKFZp469M0716: located in, ISS

cortical microtubule cytoskeleton (cellular component, GO:0030981)
- MAPRE1: located in, ISS

cullin-RING ubiquitin ligase complex (cellular component, GO:0031461)
- CAND1: part of, ISS

cyclin-dependent protein kinase holoenzyme complex (cellular component, GO:0000307)
- CCND1: part of, ISS

cyclin/CDK positive transcription elongation factor complex (cellular component, GO:0008024)
- SNW1: colocalizes with, ISS

cytolytic granule membrane (cellular component, GO:0101004)
- ARL8B: located in, ISS
